# Carcinoma, Renal Cell

Organism: Homo sapiens
Source: Harmonizome dataset CTD Gene-Disease Associations
Set type: disease
Association: gene-disease associations by manual literature curation
Measurement: association by literature curation

Genes (435):
ACY1 BIRC7 APAF1 PDXDC1 HARS1 PNKD OR4C13 BCHE SYNE2 DAPK1 KCNMA1 IL6R CAPG PTGS2 RNF139 BIRC5 PGK1 FMN2 MITF IL13 SOD2 CASP2 SCARB1 NF2 GSTM1
GJB1 OGG1 CSMD3 CNN2 VHL TNFSF10 PEBP1 KDM5C DNHD1 ZNF804A CPQ M6PR MTOR HSPB1 NAV3 ANXA4 ALAD TGM2 GSTP1 FLCN PRAME APRT CARD11 SLC5A3 MET
TSC1 PRCC IL4R ZNF765 KRT7 TP53 KRT8 SPTBN4 SETD2 PVALB FLT1 ALDH1A1 TET2 SLC49A4 NLRP12 FAAH2 ZNF536 MUC4 RPL14 GRB7 CUL7 BTG3 HSPD1 FPGT PIK3CA
CTSB CTSD LRP1B PAK1 ACHE POMC EEF2 PTEN IL6 TFE3 L1CAM YIPF3 VMO1 SLC2A1 HSPA9 UNC5C GSTT1 SHANK1 MSGN1 HNF1A KRT32 HNF1B AP5M1 CRABP1 PBRM1
ELOC CRADD LMAN2L ASB15 PDHB FAM111B TAGLN2 RELA MLLT10 ALK KEAP1 SFRP2 AKAP13 LRRK2 EPAS1 BAP1 RYR1 IFNA2 PIDD1 CRYAB ERBB2 AHNAK NDRG1 LDHB VEGFA
CCNB1 CASP8 CASP3 CDKN1A MGMT CFLAR CCND1 THBS1 SPP1 PLAU CCND3 FAS CDKN1B ABCC1 VCAM1 CAT SERPINB2 MKI67 CASP6 MYC BCL2L1 JUN GADD45A ABCC5 MDM2
PARP1 FOS ABCC2 TFPI DDIT3 CTNNB1 BCL2 CCNA2 GDF15 ABCC3 ANXA2 VIM TNFRSF10B FASLG MAPK1 MAPK8 MCL1 TGFB1 UBE2C BAX TXNIP COL1A1 HSPA2 MAPK3 CCNE1
XBP1 EGFR SOD1 SPARC SP1 TIMP1 EGR1 CASP7 CD44 NFKBIA DDIT4 CDK2 ABCB1 CEBPB PRKCD G0S2 GSTA4 NRIP1 RRM2 IGFBP3 AURKA AKT1 KDR BIRC3 CDKN1C
IL1B TMSB4X NRG1 TNF SOX17 BID F3 TOB1 RBBP4 ERBB3 TRIB3 PPARD TOP2A LGALS3 CYP1A1 FN1 ABCB11 MAPK14 DCN MMP3 IGF1 PPP2CA IFNG HMOX1 S100A8
HSPA5 KIF20A PLK1 APEX1 PF4 ODC1 GPX1 DIABLO CDK1 CCNG1 GADD45B SMAD2 FHL1 ABCG2 BTG1 FCGR2A MMP2 CDH1 CCNB2 PCNA CITED2 LHB SERPINE1 COL3A1 MCM6
CHEK2 GPX3 CCL2 PRC1 BRCA1 HSPE1 STAT3 EIF4EBP1 RPS27L CXCL8 SESN1 MYB NEDD9 SPON1 SLC16A1 DES ABCC6 NFE2L2 CCN2 SMAD7 EPHX1 FDFT1 PECAM1 H2AX BTG2
SLC3A2 BAD ATF4 NFKB1 GADD45G GTF2I GJA1 CLU NOS2 CYP1A2 HAVCR1 CASP9 UGT1A1 IGF1R SRM TFF3 CALR FOSL1 POLA1 RB1 GLUL CD38 CA2 TPP2 TNFRSF11B
CDC20 EPO TMSB10 TPI1 ABCC4 NR1I2 CDK4 AXL TYMS CCNG2 SLC22A5 RUNX1 GSK3B KCTD12 GSPT1 BIRC2 COL6A3 PLOD2 SKIC8 IRS1 DNMT1 CYC1 RBM17 CDC6 IL2
FHL2 TNFRSF1A PPP1R15A NAT1 NRP1 MCM2 TCF7L2 ATP5PO CDC34 BAK1 LMNA DPYD ZEB1 MAP2K1 SOCS3 GPSM2 TAP1 NREP AURKB TSC22D1 ALB RCBTB2 IL12B MAD2L1 SFN
ATF3 CCND2 FCGR2B CASP12 CD74 DCT BUB3 VWF RRM1 HMMR APOE BCAR3 PPARG FOXO3 ID2 UGCG SLC2A2 FGF2 ASS1 PMAIP1 TFRC ANAPC5 S100A9 CD8A FABP4
CAPN2 EPOR XIAP RPS6 IGFBP4 PDGFRB IVNS1ABP BCL2L2 RRM2B GPNMB COL1A2 PTK2B DUSP1 CKS2 GSTT2 GCLC TUBA4A CASP1 HIF1A CYP2E1 TNFRSF21 EEF1A1 NUSAP1 SERPINH1 CXCL1
NCF2 BUB1 BBC3 AHCY APOBEC3C IL1A CEBPA CHUK RAF1 BCKDHA LY6D MTR KRT5 PSRC1 SRD5A1 FADD BDKRB1 TSC2 BCL2L11 RPA3 RPS24 PTGS1 UNG ALDH1B1 ADD3
ANXA3 MAPK9 EGF MMP9 PPP1R2 PAPSS2 CYP4A22 GSTA2 RGS10 GSTA3

Link: http://ctdbase.org/detail.go?type=disease&acc=MESH:D002292
